Systemic Lupus Erythematosus 18
Homo sapiens, Rat Genome Database disease ontology annotations

An autosomal recessive autoimmune disease characterized by renal and hematologic involvement. Caused by heterozygous mutation in the PLD4 gene on chromosome 14q32.

Identifier: DOID:9009395
Synonyms: SLEB18
Parent terms: is a systemic lupus erythematosus
Evidence codes: IAGP association of genotype and phenotype

Genes annotated directly (1):
- PLD4 (phospholipase D family member 4): IAGP from ClinVar; IAGP from OMIM
